Organism: Rattus norvegicus
Source: miEAA, miRWalk GO mature

microRNAs (2):
rno-miR-124-3p, rno-miR-18a-5p

microRNA set: GO0007623 circadian rhythm
